Organism: Homo sapiens
Source: Gene Ontology annotations
Aspect: biological process
Evidence codes: IBA biological aspect of ancestor; IMP mutant phenotype

Genes annotated directly (6):
- JAM3 (junctional adhesion molecule 3): involved in, IMP (occurs in retinal pigment epithelial cell) PMID:19060272
- NECTIN1 (nectin cell adhesion molecule 1): involved in, IBA
- FERMT2 (FERM domain containing kindlin 2): acts upstream of or within, IMP (has input ILK; has target end location focal adhesion) PMID:30254023
- MARVELD3 (MARVEL domain containing 3): acts upstream of or within, IMP PMID:24567356
- HEG1 (heart development protein with EGF like domains 1): involved in, IMP (occurs in endothelial cell of umbilical vein; has input RASIP1) PMID:26780829
- KIF3A (kinesin family member 3A): involved in, IMP (has end location cell-cell junction; has input CDH2) PMID:24338362

Further genes annotated to more specific terms (81):
ACTB, ACTG1, ANK3, ARHGEF18, BAIAP2, BSN, C1QL2, C1QL3, CACNG2, CACNG3, CACNG7, CDH5, CGNL1, CNIH3, COLQ, CTTN, DAG1, DLG1, DLG2, DLG3, DLG4, DSP, ERBB2, ERBB4, EXOC4,
F11R, FLNA, GIT1, GPHN, GRIP1, GRIP2, HEPACAM, HSPB1, HSPG2, ILDR1, JAK1, KIF5A, KIF5B, KIF5C, LGI1, LHFPL4, LRRC7, LSR, MAP1A, MAPK8IP3, MECP2, MPP4, MPP7, NETO1, NETO2,
NLGN1, NLGN2, NPHS1, NPTX1, NRXN1, NRXN2, NRXN3, NSG1, PAK2, PCLO, RAB11A, RAB27B, RAB8A, RAPSN, RELN, RIC1, SACM1L, SCRIB, SHANK1, SPTBN4, STAU1, STAU2, STX3, TJP1, TJP2,
TJP3, VPS35, VWC2, ZDHHC12, ZDHHC15, ZDHHC2

GO term: protein localization to cell junction
A process in which a protein is transported to, or maintained in, a location within a cell junction.
Identifier: GO:1902414
Synonyms: protein localisation in cell junction; protein localisation to cell junction; protein localization in cell junction
Parent terms: is a intracellular protein localization
Child terms with annotated genes: protein localization to synapse (61); protein localization to cell-cell junction (21)
